# SNAI1 (snail family transcriptional repressor 1)

Organism: Homo sapiens
Source: TransmiR v3, literature

Activated microRNAs (1):
- hsa-mir-22: HEK-293T, ChIP, ChIP-seq; PMID 30365089

Repressed microRNAs (20):
- hsa-mir-129: PMID 26460733
- hsa-mir-101: PMID 25762643
- hsa-mir-145: DLD1;HCT116, Luciferase reporter assay; breast cancer cells, ChIP, Luciferase reporter assay; PMID 29475734, 38299307
- hsa-mir-429: PMID 25178837
- hsa-mir-34c: feedback loop; PMID 22134354
- hsa-mir-493: PMID 27956702
- hsa-mir-200b: PMID 25178837
- hsa-mir-141: breast cancer cells, ChIP, Luciferase reporter assay; PMID 25178837, 38299307
- hsa-mir-128-2: feedback loop; PMID 23019226, 24859886, 24959930
- hsa-mir-375: PMID 25055044
- hsa-mir-34a: feedback loop; PMID 22134354
- hsa-mir-200a: breast cancer cells, ChIP, Luciferase reporter assay; PMID 25178837, 38299307
- hsa-mir-128b: HGC-27, Luciferase reporter assay; PMID 30684287
- hsa-mir-590: AGS, ChIP; PMID 32303680
- hsa-mir-34b: feedback loop; PMID 22134354
- hsa-mir-194: HT29, ChIP; PMID 30770873
- hsa-mir-203: PMID 22514743, 24145190
- hsa-mir-543: MDA-MB-231, ChIP, Luciferase reporter assay; PMID 32512343
- hsa-mir-192: HT29, ChIP; PMID 30770873
- hsa-mir-200c: PMID 25178837

microRNAs reported both ways (1):
- hsa-mir-21: FaDu, Luciferase reporter assay; FaDu;HEK-293T, ChIP, Luciferase reporter assay; PMID 36002186, 29981499
